GO term: phosphatidylcholine biosynthetic process
Species: Xenopus laevis
Database: Gene Ontology annotations
Description: The chemical reactions and pathways resulting in the formation of phosphatidylcholines, any of a class of glycerophospholipids in which the phosphatidyl group is esterified to the hydroxyl group of choline.
Identifier: GO:0006656
Synonyms: phosphatidylcholine anabolism; phosphatidylcholine biosynthesis; phosphatidylcholine formation; phosphatidylcholine synthesis
Parent terms: is a phosphatidylcholine metabolic process; is a glycerophospholipid biosynthetic process
Child terms with annotated genes: CDP-choline pathway (2)
Aspect: biological process
Evidence codes: IEA electronic annotation

Genes annotated directly: acts upstream of or within, IEA (6):
pemt.L chpt1.S pcyt1a.L pcyt1b.S chpt1.L cept1.S
